Organism: Homo sapiens
Source: Enrichr library Rare Diseases AutoRIF ARCHS4 Predictions
Set type: genes associated with a disease
Resource: https://amp.pharm.mssm.edu/geneshot/

Genes (200):
ABCA6, ABLIM3, ACRBP, ADH1B, ADIRF, AKAP19, ALAD, ALOX12, ANKH, ANXA7, AQP10, ARHGAP1, ARHGAP6, BEND2, BHLHE40, BTG2, C1orf116, C1R, C1S, CABP5, CARD19, CAST, CAVIN2, CBX6, CCN1,
CD59, CD99, CDCP1, CETP, CFAP161, CH507-42P11.8, CHRNA2, CLEC1B, CLEC3B, CMTM5, CNOT12, COBLL1, CPQ, CSRNP1, CTDSPL, CTSA, CXCR2P1, CYB5R3, DAB2, DAPP1, DDX11L1, DDX11L10, DDX11L2, DDX11L9, DEPP1,
DYNLT3, ECM2, EGR3, EHD2, ELL2, ELOVL7, EMC3, EMP1, ENDOD1, EPAS1, ESAM, FAH, FAP, FAXDC2, FKBP9, FMOD, FRMD3, FURIN, GADD45A, GAS2L1, GGTA1P, GJB5, GNAT1, GP1BA, GP6,
GP9, GPX3, GPX4, GRAP2, GSN, GSTA6P, H2AC6, HGD, HTRA1, ILK, IMPG1, IRF6, IRS2, JCAD, JUND, KIF28P, KLF10, KLF9, KLK2, KRT6A, LAMTOR1, LEPR, LEPROT, LGALS12, LIMS1,
LMNA, LRRC32, LY6G6F, MAP3K7CL, MARCHF2, MAX, MFAP3L, MGLL, MINDY1, MPIG6B, MPP1, MSRB3, NAT8B, NCBP2L, NFIC, NR4A1, NT5C3A, P2RY12, PAPSS2, PARVB, PC, PCGF5, PDE6H, PEAR1, PER1,
PF4, PF4V1, PI16, PKHD1L1, PLA2G12A, PLAC9, PLXNB3, PPBP, PPBPP2, PRELP, PRNP, PTCRA, PTGS1, PTP4A2P2, PXDC1, R3HDM2, RAB27B, RAMP3, RCVRN, RGS10, RGS18, RHOB, RIN2, RNH1, RP11-1180F24.1,
RP11-578F21.9, RRAS, RREB1, RSU1, RUFY1, SCARA5, SCG5, SCGB1C1, SCGB1C2, SEC14L2, SEC22B, SELENOM, SELP, SERPING1, SFN, SGMS2, SH3BGRL2, SIL1, SLC10A3, SMARCA2, SMIM5, SMOX, SMPD1, SNX9, SOD3,
SPX, STAT3, STIM1, STOM, STXBP5, TACC1, TAX1BP3, TBC1D9B, TGFBR2, THEM5, TMBIM1, TMEM140, TMEM40, TNS1, TNS2, TNXB, TREML1, TRIM40, TTR, TUBA4A, TUBB1, WHAMMP2, YPEL2, ZCCHC24, ZNF185

Gene set: Neuropathy hereditary motor and sensory LOM type
